Organism: Rattus norvegicus
Source: TISSUES (Jensen lab), knowledge channel; confidence from 1 to 5
Aspect: BrendaTissueOBO

Genes annotated directly (1):
- Kcnq2 (potassium voltage-gated channel subfamily Q member 2): confidence 4, UniProtKB-RC

Term: sympathetic ganglion
Any of the aggregations of cell bodies of primarily adrenergic neurons of the sympathetic nervous system, including the ganglia of the sympathetic trunks, the intermediate ganglia, the prevertebral ganglia, and some ganglionic cells in the autonomic plexuses.
Identifier: BTO:0001333
Parent terms: is a ganglion; part of sympathetic chain
